Organism: Macaca mulatta
Source: Gene Ontology annotations
Aspect: biological process
Evidence codes: IBA biological aspect of ancestor; IEA electronic annotation

Genes annotated directly (3):
- XRCC4: involved in, IBA; IEA
- BLM (BLM RecQ like helicase): involved in, IEA
- LIG4 (DNA ligase 4): involved in, IEA

Further genes annotated to more specific terms (5):
SFRP2, NUCKS1, SFRP1, NIPBL, ATM

GO term: response to X-ray
Any process that results in a change in state or activity of a cell or an organism (in terms of movement, secretion, enzyme production, gene expression, etc.) as a result of X-ray radiation. An X-ray is a form of electromagnetic radiation with a wavelength in the range of 10 nanometers to 100 picometers (corresponding to frequencies in the range 30 PHz to 3 EHz).
Identifier: GO:0010165
Synonyms: response to X-ray radiation stimulus
Parent terms: is a response to ionizing radiation
Child terms with annotated genes: cellular response to X-ray (5)
